# protein phosphatase 2B binding

Organism: Rattus norvegicus
Source: Gene Ontology annotations
Aspect: molecular function
Evidence codes: IDA direct assay; IEA electronic annotation; IPI physical interaction; ISO sequence orthology; ISS sequence or structural similarity; TAS traceable author statement

Binding to a protein phosphatase 2B.

Genes annotated directly (10):
- Akap5 (A-kinase anchoring protein 5): enables, IDA PMID:10598575; ISO
- Atp2b4 (ATPase plasma membrane Ca2+ transporting 4): enables, IEA; ISO
- Bad (BCL2-associated agonist of cell death): enables, IPI with Ppp3ca PMID:15120593
- Cabin1 (calcineurin binding protein 1): enables, IDA PMID:9660798
- Cacng8 (calcium voltage-gated channel auxiliary subunit gamma 8): enables, IPI with Ppp3ca PMID:24418105; IPI with Ppp3cb PMID:24418105
- Nfatc1 (nuclear factor of activated T-cells 1): enables, ISO
- Ppp3cb (protein phosphatase 3 catalytic subunit beta): enables, ISS; ISO
- Rcan1 (regulator of calcineurin 1): enables, TAS PMID:14976250
- Slc9a1 (solute carrier family 9 member A1): enables, IEA; ISO
- Sod1 (superoxide dismutase 1): enables, IDA PMID:17324120; ISS; IEA; ISO

Identifier: GO:0030346
Synonyms: calcineurin binding
Parent terms: is a protein phosphatase binding
